ZBTB40 (zinc finger and BTB domain containing 40)
Homo sapiens, ChEA3 tissue library, fibroblast

Content: genes co-expressed with the factor in samples of this tissue

Co-expressed genes (300):
UBR4, ZZEF1, ZRANB1, SPTAN1, SMCR8, CHD4, HECTD1, MAPK8IP3, DYNC1H1, GTF3C1, ANKRD17, MTOR, TCF20, CHD8, HECTD4, ZSWIM8, HERC1, UBR5, BIRC6, SBF1, EXOC4, WDFY3, AFF4, HUWE1, DCAF8,
GBF1, LDB1, PCM1, KDM5C, ZNF609, NUMA1, CLTC, ARHGEF12, BLTP1, BRSK1, FAT1, TAOK2, BTAF1, RALGAPB, HERC2, JMY, TSPYL2, ZNF646, ASH1L, RP1-69E11.3, RBM17P4, MLLT6, PIP4K2B, DDX17, AMBRA1,
MAPK1, DIP2B, AKAP8L, CDC42BPB, SPTBN1, RAP1BP2, TASOR2, CTD-2325A15.3, POLR1A, SCRN1, GTPBP1, PDPK1, ATRN, GOLGA2P7, RP11-727A23.8, GIGYF2, COPA, AP3D1, PCNX1, MTMR3, SDHDP2, SMG5, VPS13D, TAOK1, ACAD10,
CSPG4P10, KMT2A, SUPT5H, NUP98, ZBTB4, ROBO1, DCAF7, WDR82, MED13, SIK2, NBAS, KMT2C, RNF40, GCN1, TRIP12, DDX24, ADAR, RANBP2, TXLNGY, EXOC7, SUGP2, SBF2, PIRT, THRA, ADD1,
MAP3K10, ACIN1, ZBTB7B, BLTP2, KIF1B, FAM168A, TNKS, KIAA0513, EEF2, FAM53B, ZNF197, DDX6, MFN2, ZFYVE9, ATF4, CHD6, MYCBP2, INA, SECISBP2L, AP1G1, DDB1, CELF1, ARHGEF11, RP1-21O18.3, LMTK2,
EIF4B, DMXL1, PTPRS, RUFY3, SPG11, USP20, FBXL19, PRRC2B, ZNF629, ATXN1L, PPP1R9B, UTRN, SF3B1, GLYR1, KDM2A, FAM168B, GNB3, SLC23A2, PUM1, ZDBF2, PRPF8, CLASP2, HDLBP, SIK3, NSD1,
MACF1, CLASP1, NEFH, DTX3, MIA3, CRY2, TRAPPC10, PKD1, FBXW11, TSC1, GAK, MYO18A, ITPR1, YWHAG, DLG4, IRF2BP1, SUPT6H, MTMR9, CERK, SNPH, CRYBG3, KCTD2, DUSP8, TP53BP1, SPRN,
PKN2, C2CD3, UBN1, TANC1, TBC1D16, C15orf62, ATXN7L3, PTPN4, KRTAP5-2, DICER1, MGA, KALRN, NEK3, WRNIP1, NOP9, MYO1B, MPDZ, STRN4, TRRAP, MIB1, PBXIP1, SMARCC2, THUMPD3P1, PITPNM1, ZNF512B,
GPSM1, DDR2, KIDINS220, NEURL4, MAPK8IP1, SNX19, SENP3, LONP1, XPR1, UGGT1, FKBP8, ATP9A, ANK2, RPTOR, OGA, CDK12, GPR107, DDX23, HIPK1, RALGAPA1, NT5CP2, NOTCH2, SNRNP200, BAG6, ZNF316,
ADGRB2, TNKS2, LSG1, HSD3BP5, MADD, NRSN1, SEC24C, SEC16A, WAC, ATG2B, GTF2I, RGP1, PI4KA, ATM, RAD23B, BAHD1, DIDO1, ZBTB22, KDM4A, KHDC1L, FAT4, ZC3H7B, ZFYVE26, TMEM63B, RNF220,
KDM5B, URB1, FOXK1, SMURF1, PLCG1, MPRIP, LYPLA2P2, FBXO10, USP19, MAP4K2, EIF4G3, SCAF8, LLGL1, UPF1, CUL7, SPIRE1, ZFTA, SLC25A35, SYNE1, RLIM, AGAP1, CMTR1, KHNYN, BCR, GOLGA3,
FAM219A, USP32, PPP1R37, EP300, DHX38, PCGF3, RP6-127F18.2, PFKM, BMF, INPP4A, EHMT2, FAM171A2, CHST11, PANK3, ABR, EXTL3, RC3H2, HIVEP2, AKAP11, PPARGC1A, INPPL1, RLF, UBE3C, YTHDC1, FOXK2
